Organism: Drosophila melanogaster
Source: Gene Ontology annotations
Aspect: molecular function
Evidence codes: IBA biological aspect of ancestor; IEA electronic annotation

Genes annotated directly (1):
- IKKbeta: contributes to, IBA | enables, IEA

GO term: IkappaB kinase activity
Catalysis of the reaction: ATP + IkappaB protein = ADP + IkappaB phosphoprotein.
Identifier: GO:0008384
Parent terms: is a protein serine/threonine kinase activity
